Set: cerebellar Purkinje cell differentiation (GO:0021702)
Species: Danio rerio
Database: FishEnrichr library GO Biological Process GeneRIF
Set type: genes linked to the term through PubMed papers that mention both

Genes (10):
ntf3, tp53, gdnfa, ntrk2b, ntrk3a, ntrk1, klf8, casp8, 192346, met
